acetoacetyl-CoA reductase activity
Rattus norvegicus, Gene Ontology annotations

Catalysis of the reaction: (R)-3-hydroxyacyl-CoA + NADP+ = 3-oxoacyl-CoA + NADPH + H+.

Identifier: GO:0018454
Parent terms: is a oxidoreductase activity, acting on the CH-OH group of donors, NAD or NADP as acceptor
Aspect: molecular function
Evidence codes: IDA direct assay; IEA electronic annotation

Genes annotated directly (2):
- Hsd17b10 (hydroxysteroid (17-beta) dehydrogenase 10): enables, IDA PMID:11023795
- Hsd17b12 (hydroxysteroid (17-beta) dehydrogenase 12): enables, IEA
